# ISW1 (chromatin-remodeling ATPase ISW1)

Organism: Saccharomyces cerevisiae
Source: ChIP-Atlas target genes
Method: ChIP-seq peaks within 5 kb of the transcription start site, averaged over public experiments; at most 1,000 genes are listed

Genes ranked by mean peak score (254):
MPF1, YNL143C, YNL140C, MEP2, AAH1, TRM5, RRP4, PCL5, NOP10, ERG7, DYS1, YPR158W-A, YPR158C-C, YPL257W-A, YOR142W-A, YOL103W-A, YMR051C, YML045W-A, YML040W, YLR256W-A, YLR227W-A, YLR157C-A, YJR026W, YHR214C-E, YHR214C-D,
YHR214C-C, YHR214C-B, YGR161C-C, YGR038C-A, YER160C, YER159C-A, YER137C-A, YDR365W-A, YDR316W-A, YDR261C-C, YDR098C-A, YBR012W-A, PHO12, PHO11, IMD2, YHR214W, YHR213W-B, YHR213W-A, YHR213W, YHR212W-A, YAR068W, YAR066W, YAR064W, YEH1, PUF3,
EMC6, NGR1, MET8, ERV15, DUR12, AME1, PAR32, DLD1, AIR2, PRM15, FCP1, DSK2, BUL1, YJL028W, YJL027C, VPS53, RRN7, RNR2, PET130, APS3, VHS3, TMC1, SGT1, NOB1, ETT1,
YDL186W, VMA1, URA7, UFD2, RPL41A, RBS1, PRE7, PPH22, MRPL16, ERD2, APL3, YHP1, YER138W-A, UTP6, RPS18A, RPS17B, ECM11, ADA2, YGL230C, VID30, SHE10, SAP4, EMC4, RPS3, RHO5,
MRPL22, IPI3, YNL115C, YAF9, RPC19, NOP15, DBP2, CYB5, UPC2, AHA1, ADR1, MFA2, YOR105W, VAM3, RGS2, LEU9, INP53, SRO9, LSB5, GRX1, GID7, GFD2, ATG22, YDR114C, YDR109C,
PDS1, FOB1, ALT2, SMA1, SKS1, RMI1, RAD1, MET12, YPL257W-B, YOL103W-B, YML039W, YLR157C-B, YJR028W, YJR027W, YGR027W-A, YER138C, VPS71, RRN11, CAT2, UTP14, RPM2, RAD10, PRE8, PAB1, GIM5,
YGR079W, WHI5, TWF1, TOM20, TGL5, SMD1, SLX9, PRP38, PEX8, PAC10, OST3, MRPL25, LPX1, DIA2, ATX2, YEA6, YEA4, VAB2, MIT1, GCN4, YKR041W, UTH1, UIP5, SMX2, SHB17,
PAU5, MDJ1, LPD1, KAE1, HSP12, GNA1, GAP1, YGL194C-A, YGL193C, IME4, HOS2, COX13, VRG4, SDT1, NIF3, MDM34, KIP3, EDC1, COG1, YBL044W, FUI1, ECM13, COR1, YGR067C, ROM1,
ART5, YDL129W, TOS8, STF1, SRM1, SRF1, RPP1B, LYS21, CDC53, TPM1, TOR2, SWS2, PTK1, NIS1, MNN4, MKS1, EOS1, APJ1, YGR035W-A, YGR035C, TIM21, RPL26B, ORM1, CAX4, ACB1,
YPK3, RPL4A, RKM3, EDS1, CDS1, YOR192C-C, TCA17, RML2, PAU9, PAU2, IES6, GLY1, FRD1, YLR162W, YLR161W, YLR159W, YLR159C-A, YLR157C-C, YLR156W, YLR156C-A, YLR154C-H, SHH4, RRT15, PUS5, MAS1,
ASP3-4, ASP3-3, ASP3-2, ASP3-1
